Organism: Homo sapiens
Source: DISEASES (Jensen lab), knowledge channel; confidence from 1 to 5

Genes annotated directly (1):
- RUNX2 (RUNX family transcription factor 2): confidence 5, MedlinePlus

Term: ICD10:Q740
